Organism: Homo sapiens
Source: Rat Genome Database disease ontology annotations
Evidence codes: IAGP association of genotype and phenotype

Genes annotated directly (1):
- PDGFRB (platelet derived growth factor receptor beta): IAGP from OMIM; IAGP from ClinVar PMID:12181311; IAGP from ClinVar PMID:16199547; 9 more

Disease: Idiopathic Basal Ganglia Calcification 4
Identifier: DOID:9000858
Synonyms: IBGC4
Parent terms: is a basal ganglia calcification
